Organism: Homo sapiens
Source: Harmonizome dataset CTD Gene-Disease Associations
Set type: disease
Association: gene-disease associations by manual literature curation
Measurement: association by literature curation

Genes (12):
- GAMT (guanidinoacetate N-methyltransferase)
- EIF2AK4 (eukaryotic translation initiation factor 2 alpha kinase 4)
- GCLC (glutamate-cysteine ligase catalytic subunit)
- D2HGDH (D-2-hydroxyglutarate dehydrogenase)
- SECISBP2 (SECIS binding protein 2)
- ALDH6A1 (aldehyde dehydrogenase 6 family member A1)
- SLC7A7 (solute carrier family 7 member 7)
- AHCY (adenosylhomocysteinase)
- XPC (XPC complex subunit, DNA damage recognition and repair factor)
- ARG1 (arginase 1)
- MAT1A (methionine adenosyltransferase 1A)
- PSPH (phosphoserine phosphatase)

Gene list: Amino Acid Metabolism, Inborn Errors
Link: http://ctdbase.org/detail.go?type=disease&acc=MESH:D000592
